Set: Large Cell Neuroendocrine Carcinoma
Species: Homo sapiens
Database: Harmonizome dataset DisGeNET Gene-Disease Associations
Link: https://www.disgenet.org/browser/0/1/0/C1265996
Set type: disease
Association: gene-disease associations curated from genetic association studies
Measurement: genetic association by data aggregation from genome-wide association and other genetic association studies

Genes (89):
CD274, KEAP1, PGK1, VIL1, AR, ENO3, KIF5B, RB1, SMARCB1, BDNF, SFTA2, SDHD, PAX5, EPHA3, CTNNB1, APC, CHGA, EPHB1, SIK1, SYP, TP53, CCND1, GLI1, AKT2, MEN1,
ASCL1, ISL1, BRAF, UCHL1, FYN, KRT16, NNAT, FOXP3, BCL2, INSM1, CKAP4, YAP1, EGFR, SLC6A2, KL, UVRAG, FOLH1, ALDH1A1, STK11, FGFR2, KRT6A, CKB, MGMT, RPE65, ADGRB3,
APOA1, SLC3A2, KITLG, POMC, STMN1, KRT19, MTOR, ROS1, EWSR1, SYNM, NUTM1, ERBB2, CD99, TP63, LOC102724428, NCAM1, KIT, KRT5, CDKN2A, NAPSA, ELK3, BRCA1, NTRK2, ALK, ENO2,
MCAM, NES, CDX2, PEBP1, PDGFRA, IDH2, HES1, DLL3, KRAS, UBE2C, KRT40, LGALS3BP, TTF1, NKX2-1
